# compound eye retinal cell programmed cell death

Organism: Drosophila melanogaster
Source: Gene Ontology annotations
Aspect: biological process
Evidence codes: IDA direct assay; IMP mutant phenotype; TAS traceable author statement

Programmed cell death that occurs in the retina to remove excess cells between ommatidia, thus resulting in a hexagonal lattice, precise with respect to cell number and position surrounding each ommatidium.

Genes annotated directly (13):
- Dark (Death-associated APAF1-related killer): involved in, IMP PMID:16485033
- rst (roughest): involved in, TAS PMID:12006672
- ec (echinus): involved in, IMP PMID:17879315
- Dronc (Death regulator Nedd2-like caspase): involved in, IMP PMID:16485033
- arm (armadillo): involved in, IMP PMID:9657150
- Chc (Clathrin heavy chain): involved in, IMP PMID:19027066
- Strica (Ser/Thr-rich caspase): involved in, IMP PMID:16485033
- N (Notch): involved in, TAS PMID:11735386
- shi (shibire): involved in, IMP PMID:19027066
- Drice (Death related ICE-like caspase): involved in, IMP PMID:16485033
- S (Star): involved in, IMP PMID:17879315
- aPKC (atypical protein kinase C): involved in, IDA PMID:19690050
- Delta (delta): involved in, TAS PMID:12006672

Identifier: GO:0046667
Parent terms: is a retinal cell programmed cell death; part of compound eye morphogenesis
